GO term: epithelial cell maturation
Species: Rattus norvegicus
Database: Gene Ontology annotations
Description: The developmental process, independent of morphogenetic (shape) change, that is required for an epithelial cell to attain its fully functional state. An epithelial cell is a cell usually found in a two-dimensional sheet with a free surface.
Identifier: GO:0002070
Parent terms: is a cell maturation; part of epithelial cell development
Child terms with annotated genes: columnar/cuboidal epithelial cell maturation (8); epithelial cell maturation involved in salivary gland development (1); epithelial cell maturation involved in prostate gland development (4); type B pancreatic cell maturation (1)
Aspect: biological process
Evidence codes: IEA electronic annotation; ISO sequence orthology; ISS sequence or structural similarity

Genes annotated directly (2):
- Tmem79 (transmembrane protein 79): involved in, ISS; IEA; ISO
- Six3 (SIX homeobox 3): involved in, ISO

Genes annotated directly: acts upstream of or within, ISO (7):
Akr1b1, Fem1b, Gja1, Kcne1, Pgr, Tfcp2l1, Xbp1

Further genes annotated to more specific terms (12):
Cdkn1a, Esr2, Foxa1, Gpat4, Hif1a, Hoxa5, Hoxb13, Rfx3, Si, Tgfb1, Tmigd1, Tyms
